immunodeficiency 57
Rattus norvegicus, Rat Genome Database disease ontology annotations

A primary immunodeficiency disease characterized by recurrent infections starting in the first year of life, lymphopenia, altered production of various cytokines, inflammatory polyarthritis, and chronic active inflammation of the digestive tract that has material basis in homozygous or compound heterozygous mutation in the RIPK1 gene on chromosome 6p25.2.

Identifier: DOID:0111952
Synonyms: IMD57; immune dysregulation-inflammatory bowel disease-arthritis-recurrent infections-lymphopenia syndrome; immune dysregulation-inflammatory bowel disease-arthritis-recurrent infections syndrome; immunodeficiency 57 with autoinflammation
Parent terms: is a autosomal recessive disease; is a primary immunodeficiency disease
Evidence codes: ISO sequence orthology

Genes annotated directly (1):
- Ripk1 (receptor interacting serine/threonine kinase 1): ISO from OMIM; ISO from ClinVar PMID:25741868
